UBE2N
Homo sapiens, Harmonizome dataset MSigDB Cancer Gene Co-expression Modules

ubiquitin-conjugating enzyme E2N. The modification of proteins with ubiquitin is an important cellular mechanism for targeting abnormal or short-lived proteins for degradation. Ubiquitination involves at least three classes of enzymes: ubiquitin-activating enzymes, or E1s, ubiquitin-conjugating enzymes, or E2s, and ubiquitin-protein ligases, or E3s. This gene encodes a member of the E2 ubiquitin-conjugating enzyme family. Studies in mouse suggest that this protein plays a role in DNA postreplication repair. [provided by RefSeq, Jul 2008] (NCBI Entrez Gene Database, 7334)

Link: http://www.broadinstitute.org/gsea/msigdb/cards/MORF_UBE2N
Set type: co-expressed gene
Association: gene-gene associations by co-expression of genes across collections of microarray samples
Measurement: gene expression by microarray or RNA-seq

Genes (245):
AAAS, ABHD16A, ACBD6, ACP1, ADNP, AHDC1, ANAPC5, APBB3, ARID1A, ARL6IP1, ASTN2, ATP5MC3, ATP5PF, ATP5PO, ATXN10, BAZ2A, BPTF, BRPF3, BSDC1, BTRC, BUB3, C2CD5, CALM3, CAND1, CBX3,
CCDC82, CCT2, CDC123, CDIPT, CELF1, CEP170, CHD4, CHD9, CHERP, CHTOP, CIPC, CIZ1, CLEC16A, CNOT6, COMMD9, CREB1, CRNKL1, CS, CSRNP2, CTCF, CXXC5, CYCS, DCAF7, DCTN4, DDX19A,
DDX19B, DDX21, DDX39A, DDX49, DHX15, DHX36, DHX40, DKC1, DLG3, DNAJC9, DR1, DYNC1I2, EDC4, EIF1AX, EIF4ENIF1, EIF4H, ELP1, EPC2, EPM2AIP1, EXOC5, EXOSC6, FAM168B, FBXO3, FBXO30, FN3KRP,
FOXO3, FUS, GPALPP1, GSK3B, GTF3C4, H2AZ1, HAT1, HCCS, HDAC1, HECTD1, HIPK1, HNRNPA3, HNRNPAB, HNRNPD, HNRNPH3, HNRNPM, HNRNPR, HSPA9, IDH3G, IFRD1, ILF3, IPO9, IQCK, ISCA1, KAT6B,
KAT7, KHDRBS1, KIDINS220, KIF2A, KLHL11, KMT2A, LEMD3, LUC7L3, MAGOH, MAPRE1, MARCHF6, MECP2, MED13, MED17, MFAP3, MOAP1, MRPL9, MSL1, MTDH, MTMR3, NAA25, NAA30, NAB1, NCAM1, NCOA5,
NDUFS3, NDUFV1, NDUFV2, NF2, NFIB, NFYA, NGRN, NLK, NONO, NSD2, NUDT4, PAFAH1B2, PARK7, PDIA6, PGRMC2, PHF10, PHF2, PKNOX1, POGZ, POLE3, POM121, PPIG, PPM1B, PPM1G, PRKRA,
PRPS2, PRRC2B, PRRC2C, PTBP2, PTGES3, PTPN11, RABGEF1, RABL2B, RAD23A, RALGAPA1, RAN, RANBP6, RBFOX2, RBM4B, RBM8A, REPS1, RNF41, RO60, RSBN1, SAP130, SDHB, SET, SF3A1, SF3B2, SKP1,
SLBP, SLC25A29, SLC25A3, SLC35E2A, SMAD2, SMC3, SNRNP200, SNRPA1, SNRPE, SPAST, SPPL3, SRRM1, SRSF1, SRSF3, SRSF9, SS18L1, STARD7, SUFU, SUMO1, SYNC, TADA1, TAF11, TARDBP, TATDN2, TIA1,
TLK1, TMEM183A, TRA2B, TRAPPC14, TRIM28, TRIM33, TSPYL4, TUBGCP3, TUBGCP4, TUFM, U2AF1, UBA2, UBAP2L, UBE2E3, UBE2K, UBE2L3, UBE2N, UBR7, UPF3A, UQCRFS1, USP19, USP33, VBP1, VDAC2, VDAC3,
VEZF1, VPS26B, VPS52, WBP11, WBP2, WDR43, WSB2, YME1L1, YTHDC1, ZFAND5, ZFTA, ZMIZ1, ZMYM2, ZNF273, ZNF292, ZNF384, ZNF529, ZNF566, ZNF84, ZXDB
